Organism: Arabidopsis thaliana
Source: Gene Ontology annotations
Aspect: biological process
Evidence codes: IMP mutant phenotype

Genes annotated directly (1):
- NOXY2 (uncharacterized protein): involved in, IMP PMID:23370715

Further genes annotated to more specific terms (7):
- AT3G18580 (Nucleic acid-binding, OB-fold-like protein)
- PTAC9 (plastid transcriptionally active 9)
- MTSSB (mitochondrially targeted single-stranded DNA binding protein)
- OSB3 (organellar single-stranded DNA binding protein 3)
- OSB1 (Primosome PriB/single-strand DNA-binding protein)
- NOXY38 (tetratricopeptide repeat (TPR)-containing protein)
- OSB4 (organellar single-stranded DNA binding protein 4)

GO term: regulation of mitochondrion organization
Any process that modulates the frequency, rate or extent of a process involved in the formation, arrangement of constituent parts, or disassembly of a mitochondrion.
Identifier: GO:0010821
Synonyms: regulation of mitochondrion organisation
Parent terms: is a regulation of organelle organization
Regulates: regulates mitochondrion organization
Child terms with annotated genes: regulation of mitochondrial fusion (1); positive regulation of mitochondrial DNA metabolic process (6)
